Compound: phenoxybenzamine
Species: Homo sapiens
Database: DrugCentral

Targets (7):
- ADRA2B (adrenoceptor alpha 2B): antagonist; mechanism of action; pKi 8.456; gpcr
- ADRA1A (adrenoceptor alpha 1A): antagonist; mechanism of action; pIC50 7.27; gpcr
- SCN3A (sodium voltage-gated channel alpha subunit 3): pIC50 4.35; ion channel
- SCN2A (sodium voltage-gated channel alpha subunit 2): pIC50 4.35; ion channel
- SLC22A1 (solute carrier family 22 member 1): pIC50 4.82; transporter
- SCN1A (sodium voltage-gated channel alpha subunit 1): pIC50 4.35; ion channel
- ADRA2A (adrenoceptor alpha 2A): antagonist; mechanism of action; pIC50 6.28; gpcr
